Set: Primary somatosensory area, barrel field, layer 6b
Species: Mus musculus (genes given as human orthologs)
Database: Harmonizome dataset Allen Brain Atlas Adult Mouse Brain Tissue Gene Expression Profiles
Set type: tissue
Association: gene-tissue associations by differential expression of gene across tissues
Measurement: gene expression by in situ hybridization

High expression (456):
ZNHIT2, GK, MARS2, NDFIP2, CLRN1, RELL1, GPR82, MYL4, OMD, CACNB4, PTK2, SLC41A2, ODAM, POLH, VIPR1, ARC, SYT12, GPR21, LPCAT4, THY1, CUZD1, METTL13, CFAP251, ROCK2, BANF1,
NIBAN1, ADCK1, WDR4, SEPTIN7, MICAL1, LRRC56, HS3ST2, CRACR2A, IGFBP4, PHYHIPL, CDK15, UNC93A, NEK7, ANTXRL, SFTPA1, ATP2B2, ADD1, POLI, SLC30A7, OR2B11, IL17RA, TLE4, TERB1, SRPX, TRIM50,
COMMD1, MAD2L1BP, DMC1, POLR2F, OR2C1, USP51, SCN1B, FAM228A, TBR1, SERINC2, TTC9B, IGSF21, FRMD8, SLC6A19, CYB5A, KLHL20, CLIC5, ZNF182, TANC2, UPK3B, EFHD2, RAD18, SLC24A2, SPAG6, NUDCD3,
MSH5, CHSY3, CD46, C17orf67, MVD, PFKP, NPTX1, PJA2, KLF9, PLAUR, APH1A, GAL3ST4, LKAAEAR1, NECAB3, PDC, GNG12, KRT80, DKC1, HAGH, GAS2L3, KLK9, C2CD4A, RYR2, GPA33, CRX,
OTOP1, NUPR2, LPAR5, ARHGAP25, ATAD5, MED10, LPCAT3, SLC35F3, ELL2, HNRNPR, MPHOSPH6, ATG16L1, SFMBT1, IMMP2L, KCNT2, NDUFS4, LIMCH1, TMEM256, RTN4, JAGN1, ANKH, RTF2, MTPN, AFAP1L1, SGTB,
CCHCR1, CHMP1A, GASK1B, SNRPN, TNFRSF8, BRINP3, IER5, ZNF382, TMEM178A, LAMB3, TM7SF3, NCALD, HSD17B4, KRIT1, KCNK2, HDAC4, SLITRK5, GPR162, ZFP37, PRKAR2B, EMC4, HARBI1, TMEM116, QRFPR, PTPRU,
ISCA1, MEF2B, FNDC4, NID1, OR1M1, KHDRBS3, CCL21, YEATS4, ASH1L, PRRT3, B3GALT2, CSNK1E, CLCN3, G2E3, RNF224, SNRNP27, SIX5, QTMAN, OCSTAMP, STIM2, KLF14, PAK5, ULBP1, WDR91, PIP5K1C,
IKZF3, SENP2, GRPR, PDIA5, MCTS1, MAPK8IP1, RNF212, TREM1, FBXO36, GRPEL2, LNX1, CYSLTR2, RNF130, TMEM200A, GPD2, MAP3K5, SLC35F1, DHX16, ZW10, CCKBR, DDX19A, PRKCB, TBCE, ATF6, CEP15,
NETO2, NANOS2, MGAM, PHF10, GAL3ST1, INSIG2, IL11RA, CLSPN, SPPL2C, KIAA1217, HOXB3, SATB2, SPIRE1, TRIM45, SPHK2, TMEM160, P4HA1, NYAP2, AKR1C3, ANKRD33B, PCP4, SLC50A1, EPHB6, GARS1, MYOF,
WNT10A, CNEP1R1, PIP4K2A, BATF2, ZNF236, ZBTB43, ITGB3, GDPGP1, SSX2IP, TMEM98, ACTG2, BNIP3, CSF3R, C8orf34, RNF103, SLC10A2, CPLX3, CLCA4, ZNF143, PABPN1L, OR9Q1, FBXO9, ABCD2, INTS7, THBS4,
KNSTRN, PPP2R1B, KCNMB3, LMBRD1, DUSP29, SLC10A7, LOC100129924, MRPL50, GC, TTC7A, IL12RB2, GIT1, HECW2, HIPK4, MMP17, STRA8, ZBED5, TMEM88, GRAP, CENPB, WDR83, MPST, SHPK, MUC20, CDH18,
CENPH, WDR5, SLC8A1, GALNT14, TBC1D13, B3GALT1, ABHD15, AURKC, PLEKHG5, ACTN4, SLC36A1, LRP1, RUNX2, EI24, CYRIB, ADGRF3, TAF9, GXYLT2, NDST1, CEBPD, TAS2R46, BOLL, DIRAS2, MCM7, SERPINA6,
PLXNA2, SCP2D1, OSBPL10, MDP1, ANTXR1, PTGS1, SRR, FGR, R3HDM2, HOXD13, ARFGAP3, ZNF281, TEX47, PTK7, SSMEM1, MGST2, ATRIP, HACE1, SLC37A1, PDLIM1, ZMIZ2, CDK5R2, VPS8, NME6, RAP1GDS1,
PSPH, CHIT1, POLR3A, LRFN2, SUSD3, NRAS, BCL11A, C1orf50, SEMA3E, DIXDC1, IER3, ZIC4, IGSF6, ILF2, LAX1, VPS54, ZNF334, ETV5, TRPV6, SCN8A, UTP4, USP46, FYRD1, CD47, MANEA,
TRHDE, DKK3, ZNF395, C4orf36, YPEL3, PDE4A, ATP6V1F, CEP250, FGD2, SYTL2, LCORL, TNFSF18, PCNA, PIGW, IQGAP3, UBE2Q1, FAM110D, CFAP299, FAM8A1, SLC1A2, EPB42, MICU1, ZNF668, GPR35, EHF,
CDPF1, TMEM42, POLA2, TLR7, ADAM10, DAB2IP, DNASE2B, TFIP11, ZDHHC9, CDKL5, TCTN3, LARP1, CMTM2, CD3E, STXBP5, GPBAR1, PPP1R35, BTBD8, GRM3, LRRC38, VTI1B, STMN1, N4BP2L2, USP44, GRIK3,
PLEK, DCBLD2, MLF2, BZW1, CCNG2, PDE1A, NOTCH1, ANKRA2, TXNDC15, FOXA3, CDC37, FCGR1A, MYO9B, DOCK3, FBXL3, CFAP276, GALNT6, CDC5L, PPID, LRRC55, GTF3C4, DDX28, MMADHC, PIBF1, OLR1,
SLC11A1, ARHGAP23, SLC25A44, FGF5, CASP7, MTMR7, BRD7, GGT6, ZDHHC5, ST3GAL5, CZIB, KATNA1, TBC1D24, PRKAG1, PPP6R1, NCBP2, MAN2A1, MERTK, ACSS3, TPM3, PAICS, TMEM221, MRC2, NCF2, RPS6KA3,
GCM2, GFRA2, COX7A2, ACTR1B, NBEA, THAP11

Low expression (521):
TNIP3, ZNF558, AXIN1, STEAP3, KRCC1, CDKAL1, ACER3, ZMPSTE24, MAP3K20, RCBTB2, MFNG, LHX5, WBP2NL, TMEM181, GPC6, GLRA3, ADH7, CHTF18, MTNAP1, ZBTB7B, RANBP6, GUCD1, CTF1, TEX36, ITGB3BP,
LETMD1, CEP41, RIT2, KRTCAP3, KLRG2, CDHR2, SPAG1, FABP12, IL27RA, KDF1, FIGN, UNG, PALB2, SPINT2, MACROD1, TRIM56, PHOSPHO2, SMAD6, STAT3, ADCY7, SLAMF7, TKTL1, ALDH9A1, SCARA5, IL17RC,
COX16, INTS4, GCH1, SLC17A2, CHPT1, VAV1, PRSS41, NUDCD2, SNX4, GABRP, TXNRD2, STYXL1, GRK2, ARRDC1, RFX3, PPP4C, RASIP1, BCLAF3, RBM34, MMP3, GTPBP10, SSC4D, SMIM3, NDNF, BET1,
MIEF2, INCENP, MOGAT2, PDE6A, CDH3, DPP6, CCDC171, P2RY10, SLC5A2, SMPD2, SUV39H2, MCPH1, ISYNA1, TRIP4, NAA80, SYAP1, PPP2R2B, DNAJC5G, NRG4, C1QL2, CD247, REPS1, MAP7D3, ATP2C2, TIMP1,
TMEM106C, DECR1, NPHP3, THUMPD1, SOX15, BICRA, PRND, MYL9, EZR, STPG4, SLC25A24, PNMA8B, CAPN9, KCNE3, TMEM184B, FAM221A, CSNK1G2, IL13RA1, LRP2BP, LIPF, MYOM3, SH2B2, MSS51, CRLF2, LCTL,
KRT26, ARL10, FBXW10, LOX, ZNF24, AMTN, LHFPL3, FFAR4, EPYC, SYN3, DPPA4, ARID5B, ANKRD23, KCTD4, RHEBL1, FAM89B, TM9SF4, EFR3B, KCTD5, ACTR5, GP1BA, ZNF263, VWA5A, AKNA, ZCWPW1,
NME8, POU4F1, CABP4, MIA2, PLXNB2, CMTM8, RAB3GAP2, BPIFA3, EIF4A3, CYP2E1, CYP1B1, SLC12A3, UAP1L1, CYP2C9, RAB39A, PAK2, MEP1B, SRPRA, ZBTB41, GPR45, TAFA5, NDRG2, CBLN3, HLX, ADORA3,
NSG1, TAF15, PAX9, PDGFRL, KPNA7, LRAT, CST9L, GP9, ENTPD2, ASF1B, ZNF217, STAT1, SLC29A4, GPSM1, MAPK3, SMAD9, CREBZF, VSX2, ERVFRD-1, DOK7, PLA2G10, VCP, TIMP3, TMEM61, KIAA2013,
HOXB6, CCDC47, PDGFD, CDKN2B, HOXB13, ITIH5, RASA1, LSM3, MYOM2, DNA2, ELOVL3, TYW5, ARMCX3, TTK, PIEZO2, HLA-DQA1, CHAD, UPK2, PDIA6, CACUL1, FTCD, S1PR2, ZNF438, CRISPLD2, GPC5,
SULT6B1, PARP10, DSCC1, VPREB3, SLC22A12, WDR31, CHAF1A, PANX3, MEGF11, RAB7B, CHST7, KCNQ1, ASPN, SLC35B2, PLSCR1, APC2, BTD, ZNG1A, PTPRC, ARL6, PPEF2, EVA1A, CD8B, BIK, ARHGAP36,
TEX261, MGP, RAD54B, MEFV, LRIG1, KMT2B, SLC15A3, GJA1, SOX17, ATP1B2, CFAP161, RPUSD4, ELMOD2, CTNNAL1, REC8, PPP2R5D, SRPRB, KRT36, PILRB, NAGS, CLUH, NHSL1, IBA57, WDR6, LBX1,
CTRC, REG1B, POLK, ZNF711, CYB5D1, FOLR2, LILRB4, PBLD, USP9X, CCDC9B, SLC25A30, ISL1, ACSM4, TTLL1, OSTC, NKIRAS2, NPR1, HPSE2, VIL1, CCDC177, KCNN3, TRIM2, NICN1, HEMGN, CCDC61,
MMEL1, OGFOD3, SMG1, C2, SERPINF1, JUNB, ELMO3, KLHL34, KPNA4, SFRP2, AQP9, MBD4, ANKRD60, ZNF618, ITGB5, HEPACAM2, TFPI, PM20D2, MAGED2, IGSF3, SAMD14, FZD8, COL13A1, SLC35A3, RELB,
CHRM5, SLAMF9, ATF3, JUN, MBOAT1, TP63, SLC22A13, DPYSL5, SLC13A3, ZNF658, BEX3, METTL21A, TMEM204, PRPF38B, IRX4, GRB10, GRAP2, SLC7A6, SLC9B2, DKK4, UBALD1, B3GNT5, PLA2R1, RAB13, PWWP3B,
FCHSD2, CD177, FHL1, FERMT3, CAMK2D, BLOC1S4, UNC13C, PRDM14, MLC1, PRMT6, MRGPRE, ADAMTS18, CHORDC1, PKNOX1, OR51S1, STMND1, CLU, HIBCH, PTTG1IP, KCNH8, SNX20, CACNA1C, MT-ND3, PLSCR5, MARCHF1,
LIPM, NUTF2, SULT1C3, MYLK, ZNF444, VASH2, TSN, GPN3, CUL4B, FRRS1, UBL4B, HDAC11, STX16, MC3R, WDR5B, DLK1, RAD17, SFTPC, KITLG, BBS2, SMU1, SCAPER, MTSS1, CCDC106, B4GALNT2,
MS4A7, EFEMP2, DCLRE1B, NEUROD1, GET1, SCN10A, CD53, SCARB1, ATP1A2, SMARCA2, TYK2, EIF2S2, PRDM9, RIIAD1, PRUNE2, COLEC11, CD200R1, CFH, CCKAR, TMEM35A, GRM6, FOXD1, SEPTIN10, SARNP, AQP4,
KLHL25, C1orf52, HDAC6, SLC6A11, GTF2E1, BAIAP3, CLRN3, ACTL9, ADGRE5, NEU2, DNASE2, DRAM2, EMC6, EPC1, TNFRSF12A, COL4A5, SNED1, EMP1, MED8, GPATCH11, CHIA, FPGS, LPIN1, PLP2, CCL11,
ZBP1, SOD3, NOP9, ZNF3, CITED1, PIGN, HTR2C, REG3G, CARMIL3, SLC44A4, ITGAX, ADHFE1, EFEMP1, BCS1L, CDCA8, ZNF521, HAP1, SMTNL2, RC3H1, MRPL1, PRSS27, SELL, CTSS, CLDN12, RASSF1,
C5AR2, TMEM80, NGB, WDR38, TASP1, LONP2, TBX22, TMED10, FCGR2A, ABCC6, CALB2, RPL3L, P2RY13, KCNE4, NRP2, CHRNA3, SLC38A10, ENPEP, PRXL2B, SAMHD1, RING1, SHE, KERA, POPDC2, UGT2A3,
ACACB, TAS2R1, KCND3, TCF7L1, OR52B2, KCTD19, PLD2, LILRA5, MARK4, NXT2, HPGD, CBX2, DNER, SOX13, C2CD3, LINGO4, ERLIN1, PIK3CG, GPR37L1, VSIG2, C20orf141
